Organism: Arabidopsis thaliana
Source: Gene Ontology annotations
Aspect: molecular function
Evidence codes: IDA direct assay

Genes annotated directly (1):
- BGLU44 (B-S glucosidase 44): enables, IDA PMID:15604686

GO term: esculin beta-glucosidase activity
Catalysis of the hydrolysis of glucosidic link in esculin.
Identifier: GO:0080082
Parent terms: is a beta-glucosidase activity
